Organism: Homo sapiens
Source: GenCC gene-disease validity submissions

Genes (1):
- C9orf72 (C9orf72-SMCR8 complex subunit): supportive (autosomal dominant, Orphanet) PMID:24363131

Disease: Huntington disease-like syndrome due to C9ORF72 expansions
Identifier: MONDO:0018425
